Organism: Gallus gallus
Source: Gene Ontology annotations
Aspect: molecular function
Evidence codes: IBA biological aspect of ancestor; IDA direct assay; IEA electronic annotation; ISS sequence or structural similarity

Genes annotated directly (3):
- RHO (rhodopsin): enables, IBA; ISS
- OPN4 (opsin 4): enables, IBA; IEA
- OPN5 (opsin 5): enables, IDA PMID:21135214; IDA (happens during absorption of UV light) PMID:22348098; IBA; IEA

Genes annotated directly: enables, IBA (12):
- GPR52
- LOC771085 (pinopsin-like)
- OPN1LW (opsin 1 (cone pigments), long-wave-sensitive (color blindness, protan))
- OPN1MSW (opsin, green sensitive (rhodopsin-like))
- OPN1SW (opsin 1 (cone pigments), short-wave-sensitive (violet cone opsin))
- OPN2SW (blue sensitive cone opsin)
- OPN4-1 (photopigment melanopsin-like)
- OPN5L1 (opsin 5-like 1)
- OPN5L2 (opsin 5-like 2)
- OPNP (opsin, pineal)
- RGR (retinal G protein coupled receptor)
- RRH (retinal pigment epithelium-derived rhodopsin homolog)

GO term: G protein-coupled photoreceptor activity
Combining with incidental electromagnetic radiation, particularly visible light, and transmitting the signal across the membrane by activating an associated G-protein; promotes the exchange of GDP for GTP on the alpha subunit of a heterotrimeric G-protein complex.
Identifier: GO:0008020
Synonyms: G protein coupled photoreceptor activity; G-protein coupled photoreceptor activity; photoreceptor activity, G-protein coupled
Parent terms: is a G protein-coupled receptor activity; is a photoreceptor activity
